Organism: Mus musculus
Source: MSigDB 2026.2.Mm, GO biological process

Members (38):
Abca1, Abca2, Abcg1, Anxa2, Arl8b, Arv1, Dctn1, Gramd1a, Gramd1b, Gramd1c, Ldlr, Ldlrap1, Lrp6, Npc1, Npc2, Nus1, Osbp, Osbpl1a, Osbpl2, Pcsk9, Pip4k2a, Rab7, Relch, Rilp, Scp2,
Serac1, Snord60, Star, Stard4, Syt7, Tmem97, Tpcn2, Tspo2, Vps4a, Vps51, Vps52, Vps53, Vps54

Gene set: GOBP_INTRACELLULAR_STEROL_TRANSPORT
intracellular sterol transport
Exact source: GO:0032366
